Organism: Candidozyma auris
Source: Gene Ontology annotations
Aspect: biological process
Evidence codes: IEA electronic annotation

Genes annotated directly: acts upstream of or within, IEA (6):
B9J08_002421, B9J08_003310, B9J08_003788, CJI97_001965, CJI97_003385, CJI97_003860

GO term: regulation of ARF protein signal transduction
Any process that modulates the frequency, rate or extent of ARF protein signal transduction.
Identifier: GO:0032012
Parent terms: is a regulation of small GTPase mediated signal transduction
Regulates: regulates ARF protein signal transduction
